# HOXD11

Organism: Homo sapiens
Source: miEAA, miRTarBase mature

microRNAs (37):
- hsa-miR-301a-3p
- hsa-miR-106a-5p
- hsa-miR-301b-3p
- hsa-miR-7111-5p
- hsa-miR-526b-3p
- hsa-let-7b-5p
- hsa-miR-6795-5p
- hsa-miR-205-3p
- hsa-miR-130a-3p
- hsa-miR-744-5p
- hsa-miR-4706
- hsa-miR-93-5p
- hsa-miR-6870-5p
- hsa-miR-5698
- hsa-miR-27a-3p
- hsa-miR-3666
- hsa-miR-4749-5p
- hsa-miR-20b-5p
- hsa-miR-32-3p
- hsa-miR-4723-5p
- hsa-miR-27b-3p
- hsa-miR-4326
- hsa-miR-519d-3p
- hsa-miR-130b-3p
- hsa-miR-20a-5p
- hsa-miR-450a-5p
- hsa-miR-129-5p
- hsa-miR-454-3p
- hsa-miR-17-5p
- hsa-miR-329-5p
- hsa-miR-4295
- hsa-miR-5701
- hsa-miR-106b-5p
- hsa-miR-513a-5p
- hsa-miR-3674
- hsa-miR-6887-5p
- hsa-miR-10b-5p
